Delayed Intramembranous Bone Ossification MP:0003420
Mus musculus, Enrichr library MGI Mammalian Phenotype Level 4 2024

Set type: genes associated with a phenotype
Resource: http://www.informatics.jax.org/

Genes (20):
Amer1, Flnb, Thra, Fgfr2, Csgalnact1, Alkbh1, Runx2, Tmem107, Pex2, Pkd1, Sp3, Ehmt1, Gja1, Fgf18, Nipbl, Sik3, Ibsp, Fuz, Asap1, Stag1
